Organism: Canis lupus familiaris
Source: Gene Ontology annotations
Aspect: cellular component
Evidence codes: IBA biological aspect of ancestor; IEA electronic annotation

Genes annotated directly (3):
- PIP4K2A (phosphatidylinositol-5-phosphate 4-kinase type 2 alpha): is active in, IEA
- SCRG1 (stimulator of chondrogenesis 1): is active in, IBA | located in, IEA
- SLC32A1 (solute carrier family 32 member 1): is active in, IBA | located in, IEA

Genes annotated directly: located in, IEA (5):
BSN FLRT1 PTPN9 MACO1 GAD1

Further genes annotated to more specific terms (57):
KCNA1 CDH8 KCNA2 SLC18A3 SLC1A1 NAPA SLC8A3 PRKCB MPP4 SNCA UNC13B SLC9A6 CPLX3 OPHN1 SLC6A3 CRHR2 AP1S1 PDYN CALB1 SNCB UNC13A RAB3A MICAL1 SCN9A CALB2
PENK SLC18A2 NTRK2 NAPB LRRK2 GHRH SCGN RAB5A ROR1 KCNC2 TPBG CPLX4 TNN AP3D1 SNCG KCNMA1 CPLX2 KCNC3 KCNC1 NTS PNOC NOS1 PRSS12 KCNC4 TSPOAP1
SLC18A1 NMU PRKCG CPLX1 KCNA6 PRNP UNC13C

GO term: neuron projection terminus
The specialized, terminal region of a neuron projection such as an axon or a dendrite.
Identifier: GO:0044306
Synonyms: neuron projection terminal; neuron terminal specialization
Parent terms: is a cellular anatomical structure; part of neuron projection
Child terms with annotated genes: axon terminus (59)
